Organism: Homo sapiens
Source: miEAA, miRWalk GO mature

microRNAs (34):
hsa-let-7b-5p, hsa-miR-1-3p, hsa-miR-101-3p, hsa-miR-1229-3p, hsa-miR-125a-5p, hsa-miR-125b-5p, hsa-miR-1260b, hsa-miR-1296-5p, hsa-miR-130a-3p, hsa-miR-16-5p, hsa-miR-186-5p, hsa-miR-194-5p, hsa-miR-197-3p, hsa-miR-19a-3p, hsa-miR-19b-3p, hsa-miR-21-5p, hsa-miR-22-5p, hsa-miR-221-3p, hsa-miR-25-3p, hsa-miR-30a-5p, hsa-miR-32-5p, hsa-miR-320a-3p, hsa-miR-320b, hsa-miR-324-5p, hsa-miR-335-5p,
hsa-miR-339-5p, hsa-miR-340-5p, hsa-miR-484, hsa-miR-590-3p, hsa-miR-615-3p, hsa-miR-877-3p, hsa-miR-92a-3p, hsa-miR-93-5p, hsa-miR-96-5p

microRNA set: GO0051168 nuclear export
